# TE-8

Organism: Homo sapiens
Source: Harmonizome dataset COSMIC Cell Line Gene CNV Profiles
Set type: cell line
Association: gene-cell line associations by copy number variation of gene across cell lines
Measurement: copy number variation by microarray

A immortal human esophagus-derived cell line cell that has the characteristics: Human cell line derived from esophageal cancer. Moderately differentiated squamous cell carcinoma. TKG0259(Deposited from Tohoku Univ.). (Cell Line Ontology, CLO_0051371)

High copy number (381):
MTRNR2L5, MBL2, UBE2D1, TFAM, FAM133CP, CISD1, BICC1, PHYHIPL, FAM13C, DKK1, JMJD1C-AS1, PRKG1-AS1, RHOBTB1, TMEM26, MRLN, LINC01553, CCDC6, JMJD1C, NRBF2, ARID5B, MIR548AV, MIR1296, CDK1, SLC16A9, RTKN2,
CABCOCO1, ANK3, EGR2, ZNF365, ADO, SEPTIN7P2, CHD6, ADCY1, WFDC9, ZSWIM1, ZNF335, WFDC6, ACOT8, WFDC3, WFDC11, SNX21, WFDC13, SACK1H, EPPIN-WFDC6, WFDC8, ZNF707, MIR4664, ZSWIM3, LINC02878, EPPIN,
DNTTIP1, PCIF1, MAPK15, SPATA25, UBE2C, NEURL2, WFDC10A, PLTP, WFDC10B, MMP9, SPINT3, TNNC2, CTSA, CCDC166, SPINT4, EPPK1, SDC4, RBPJL, NRBP2, SYS1, MATN4, WFDC2, SYS1-DBNDD2, ZNF623, TP53TG5,
MIR937, DBNDD2, SCRIB, PUF60, PIGT, RAE1, SLPI, PTPRT, ZNF517, ZNF16, MIR4325, ZNF7, GPT, ZNF252P-AS1, ARHGAP39, RECQL4, ELMO2, ZNF334, C8orf82, CHKA, SLC12A5, ZNF250, SLC35H1, LRRC14, PPP1R16A,
COMMD5, LRRC24, CDH22, NCOA5, MTRNR2L3, CD40, SLC33A2, MIR661, MKRN7P, ZNF251, ZNF34, TMED10P1, ZNF252P, SPO11, RPL8, RBM38, TONSL, CPSF1, PARP10, GCNT7, KIFC2, SLC39A4, MIR939, FOXH1, SCRT1,
MIR5095, PLEC, SLC52A2, STK4, MIR4532, RTF2, MIR1234, WFDC5, VPS28, CATSPERQ, PI3, SEMG1, KCNS1, WFDC12, FBXL6, CTCFL, FAM209B, ZFTRAF1, BMP7, SCARNA15, FAM209A, SLC13A3, SEMG2, TP53RK, ADCK5,
OCSTAMP, KMT5B, STK4-DT, ZBP1, SLC2A10, MIR3616, PCK1, SGK2, PPP1R3D, MIR4533, KCNB1, LINC00494, CSE1L, MIMS2, CIMIP1, RAB22A, MIR646HG, CDH26, SYCP2, L3MBTL1, FAM217B, MIR1257, TFAP2C, PREX1, EDN3,
ARFGEF2, AURKA, PMEPA1, TOMM34, SRSF6, NPEPL1, APCDD1L-DT, ZNF831, LINC03103, ZFAS1, CCN5, ADA, STAU1, PHACTR3, R3HDML, RIMS4, DDX27, GNAS, NELFCD, PRELID3B, TAF4, STX16, NCOA3, SNORD12C, SNORD12B,
CTSZ, YWHAB, TUBB1, IFT52, ZMYND8, PTGIS, PPP4R1L, ZNFX1, SNORD12, OSER1-DT, ATP5F1E, OSER1, EYA2, KCNK15, CSTF1, GTSF1L, MYBL2, CASS4, APCDD1L, VAPB, LOC100131496, PABPC1L, SLMO2-ATP5E, LOC100506384, JPH2,
PEDS1, MIR3646, FITM2, TOX2, GNAS-AS1, UBE2V1, HNF4A, B4GALT5, GDAP1L1, SPATA2, SULF2, TSHZ3, LINC01620, SLC9A8, PEDS1-UBE2V1, RNF114, TTPAL, SNAI1, MIR298, MIR296, CEBPB, SERINC3, CDH4, PKIG, MC3R,
KCNG1, MIR645, PARD6B, DPM1, BCAS4, MOCS3, RIPOR3, MIR3194, ADNP, ATP9A, SALL4, PTPN1, KCNK9, NFATC2, TRAPPC9, CBLN4, COL22A1, HPVC1, ZFP64, MIR30B, MIR30D, VSTM2A, DOK5, FAM135B, TSHZ2,
CYP24A1, KHDRBS3, ST3GAL1, LOC286094, MIR4756, ZFAT-AS1, ZNF217, BCAS1, SUMO1P1, ZFAT, PFDN4, VOPP1, LANCL2, SEC61G, HHLA1, EGFR-AS1, EFR3A, OC90, EGFR, ASAP1-IT1, MIR5194, CYRIB, ASAP1, ADCY8, GSDMC,
RNF139, KLHL38, NTAQ1, ZHX1, TYW2, ATAD2, FBXO32, TMEM65, ANXA13, MTSS1, NDUFB9, TATDN1, FAM91A1, FER1L6-AS1, FADD, MIR548K, ZNF572, SQLE, FER1L6, MYEOV, PPFIA1, WASHC5, ANO1, NSMCE2, CTTN,
FGF3, TRIB1, FGF4, CCDC26, FGF19, CCND1, LTO1, LINC00861, SNORA25, LRATD2, ZNF492, ZNF99, ZNF729, ZNF98, IPMK, MIR3924, PCDH15, MIR605, PRKG1, CSTF2T, REEP3, ZWINT, PCAT1, C8orf33, SPATC1,
CYC1, DGAT1, WDR97, BOP1, MAF1, OPLAH, HSF1, SHARPIN, GRINA, EXOSC4, GPAA1, MROH1, MIR1206, MIR1205, MIR1207, MIR1208, LINC02912, CCAT1, NDRG1, POU5F1B, SLA, CCN4, HPYR1, DNAAF11, PHF20L1,
TMEM71, TG, KCNQ3, SHANK2, MIR1204, PVT1

Low copy number (7):
- SACK1B (scaffolding CK1 anchoring protein B)
- TINAG (tubulointerstitial nephritis antigen)
- HCRTR2 (hypocretin receptor 2)
- MLIP (muscular LMNA interacting protein)
- UGT2B28 (UDP glucuronosyltransferase family 2 member B28)
- OR52N5 (olfactory receptor family 52 subfamily N member 5)
- OR52N1 (olfactory receptor family 52 subfamily N member 1)
